Gene list: ruffle organization
Species: Homo sapiens
Database: Harmonizome dataset GO Biological Process Annotations 2015
Description: A process that is carried out at the cellular level which results in the assembly, arrangement of constituent parts, or disassembly of a ruffle, a projection at the leading edge of a crawling cell. (Gene Ontology, GO_0031529)
Link: http://amigo.geneontology.org/amigo/term/GO:0031529
Set type: biological process

Genes (23):
- BAG4 (BAG cochaperone 4)
- LPIN1 (lipin 1)
- MTOR (mechanistic target of rapamycin kinase)
- ARFIP2 (ARF interacting protein 2)
- RAC1 (Rac family small GTPase 1)
- INPPL1 (inositol polyphosphate phosphatase like 1)
- CCL21 (C-C motif chemokine ligand 21)
- CORO1B (coronin 1B)
- INPP5K (inositol polyphosphate-5-phosphatase K)
- CYFIP1 (cytoplasmic FMR1 interacting protein 1)
- ARHGEF26 (Rho guanine nucleotide exchange factor 26)
- CARMIL1 (capping protein regulator and myosin 1 linker 1)
- MTSS2 (MTSS I-BAR domain containing 2)
- LIMA1 (LIM domain and actin binding 1)
- ARF6 (ARF GTPase 6)
- CSF1R (colony stimulating factor 1 receptor)
- AIF1 (allograft inflammatory factor 1)
- PLEK (pleckstrin)
- PIP5K1A (phosphatidylinositol-4-phosphate 5-kinase type 1 alpha)
- DBNL (drebrin like)
- CCR7 (C-C motif chemokine receptor 7)
- TPM1 (tropomyosin 1)
- PLEKHA1 (pleckstrin homology domain containing A1)
